Organism: Homo sapiens
Source: Enrichr library Rummagene kinases
Set type: gene sets mined from supplementary tables of open-access papers
Resource: https://rummagene.com/

Genes (68):
AKT3, AKTIP, ALAD, ALB, ALCAM, ALDH16A1, ALDH1A2, ALDH1A3, ALDH1B1, ALDH1L2, ALDH2, ALDH3A2, ALDH3B1, ALDH3B2, ALDH4A1, ALDH6A1, ALDH7A1, ALDH9A1, ALDOA, ALDOB, ALDOC, ALG1, ALG12, ALG14, ALG1L2,
ALG3, ALG8, ALK, ALKBH1, ALKBH3, ALKBH4, ALKBH5, ALKBH6, ALKBH7, ALMS1, ALOX12, ALOX12B, ALOX15, ALOX15B, ALOX5AP, ALPG, ALPI, ALPK1, ALPK2, ALPK3, ALPL, ALPP, ALS2, ALX1, AMACR,
AMBP, AMBRA1, AMD1, AMDHD1, AMDHD2, AMFR, AMH, AMIGO2, AMIGO3, AMMECR1L, AMN, AMOTL1, AMOTL2, AMPD2, CARF, CATSPERT, JAML, TMEM237

Set: PMC3930188-813067.f1.pdf-8-AKT2 AKT2
Study: PMC3930188
